# PMC6042724 F3

Organism: Homo sapiens
Source: Enrichr library PFOCR Pathways 2023
Set type: genes read from a pathway figure of a published paper
Resource: https://pfocr.wikipathways.org/

Genes (10):
- CCN3 (cellular communication network factor 3)
- ENG (endoglin)
- HRAS (HRas proto-oncogene, GTPase)
- IRAG1 (inositol 1,4,5-triphosphate receptor associated 1)
- MTDH (metadherin)
- NF1 (neurofibromin 1)
- RGS2 (regulator of G protein signaling 2)
- SFN (stratifin)
- TGFBR1 (transforming growth factor beta receptor 1)
- TRPC4 (transient receptor potential cation channel subfamily C member 4)

Study: PMC6042724
